Rhinovirus Protease 3C (HRV P3C)
Therapeutic Target Database, clinical trial target

Gene: HRV P3C
Synonyms: Rhinovirus P3C
EC number: EC 3.4.22.28
Function: Capsid protein VP1: Forms an icosahedral capsid of pseudo T=3 symmetry with capsid proteins VP2 and VP3. The capsid is 300 Angstroms in diameter, composed of 60 copies of each capsid protein and enclosing the viral positive strand RNA genome. Capsid protein VP1 mainly forms the vertices of the capsid. Capsid protein VP1 interacts with host VLDLR to provide virion attachment to target host cells. This attachment induces virion internalization. Tyrosine kinases are probably involved in the entry process. After binding to its receptor, the capsid undergoes conformational changes. Capsid protein VP1 N-terminus (that contains an amphipathic alpha-helix) and capsid protein VP4 are externalized. Together, they shape a pore in the host membrane through which viral genome is translocated to host cell cytoplasm. After genome has been released, the channel shrinks (By similarity).

Drugs by highest clinical status
Phase 2: Rupintrivir (modulator)
